microRNA set: negative regulation of neuron apoptotic process (GO:0043524)
Species: Homo sapiens
Database: miEAA, GO Annotations mature

microRNAs (2):
hsa-miR-181c-5p, hsa-miR-15b-5p
